Organism: Homo sapiens
Source: Enrichr library COMPARTMENTS Curated 2025
Set type: proteins located in a subcellular compartment
Resource: https://compartments.jensenlab.org/Search

Genes (9):
CASP8 TRADD FASN FADD CASP3 CFLAR FAF1 RIPK1 CASP10

Set: DEATH-INDUCING SIGNALING COMPLEX
